Myeloblast, Germ
Homo sapiens, CellMarker 2.0

Cell Ontology: CL:0000835
Tissue: Germ
Condition: normal

Marker genes (6):
- ANPEP (alanyl aminopeptidase, membrane): reported as CD13; company (PMID )
- CD33 (CD33 molecule): company (PMID )
- CSF2RA (colony stimulating factor 2 receptor subunit alpha): reported as CD116; company (PMID )
- CSF3R (colony stimulating factor 3 receptor): reported as CD114; company (PMID )
- FUT4 (fucosyltransferase 4): reported as CD15; company (PMID )
- LRP1 (LDL receptor related protein 1): reported as CD91; company (PMID )
